Structure: embryo (part 11 of 14)
Species: Mus musculus
Database: Alliance of Genome Resources curated wild-type expression
Identifier: EMAPA:16039
Parent terms: part of mouse; part of conceptus
Child terms with annotated genes: inner cell mass (905); epiblast (183); body cavity or lining (927); embryo endoderm (455); embryo ectoderm (9608); embryo mesoderm (699); primitive streak (356); organ system (15380); branchial arch (1549); tail bud (85); epithelium (5537); mesendoderm (34); connective tissue (2614); organ (14810); embryo mesenchyme (4473); body region (13315)
Aspect: anatomical structure
Further genes annotated only to more specific terms: 9537

Genes expressed here, continued:
- Nkx2-9: (TS15, RT-PCR) PMID:18003640
- Pcnp: (TS11, RNA in situ) PMID:18973680; (TS13, RNA in situ) PMID:18973680
- Ihh: (TS17, RT-PCR) PMID:8937649; (TS09, RT-PCR) PMID:10926768; 1 more
- Esrra: (TS23, northern) PMID:9256346; (TS25, northern) PMID:9256346; 3 more
- Pax5: (TS26, RNase protection) PMID:1283313; (TS25, western) PMID:22308434; 4 more
- Hbb-bh2 (hemoglobin beta, bh2): (TS20, knock-in reporter) PMID:24194600
- Rhebl1: (TS22, RT-PCR) PMID:17540781
- Morf4l2: (TS20, northern) PMID:15923606; (TS17, northern) PMID:15923606; 1 more
- Utp6: (TS13, RT-PCR) PMID:16138909; (TS10, RT-PCR) PMID:16138909
- Cyp27b1: (TS10, RT-PCR) PMID:12745259
- Slc22a6: (TS23, RT-PCR)
- Slc46a2: (TS20, RT-PCR) PMID:10706709; (TS16, RT-PCR) PMID:10706709; 6 more
- H19: (TS25, northern) PMID:10875929; (TS19, RT-PCR) PMID:9770268; 50 more
- Myh14: (TS19, immunohistochemistry) PMID:14594953
- Cyp51: (TS18, RT-PCR) PMID:12745259; (TS12, RT-PCR) PMID:21305474; 5 more
- Rasgrp3: (TS21, RT-PCR) PMID:18172297; (TS25, RT-PCR) PMID:18172297
- Cd24a (CD24a antigen): (TS11, RNA in situ) PMID:18973680; (TS13, RNA in situ) PMID:18973680
- Timm10b: (TS20, knock-in reporter) PMID:24194600
- Ano5: (TS15, RNA in situ) PMID:17418107
- Serpinf2: (TS11, RT-PCR) PMID:11154109; (TS20, RT-PCR) PMID:11154109; 7 more
- Ciz1: (TS10, northern) PMID:22366453; (TS14, northern) PMID:22366453; 20 more
- Dyrk3: (TS23, northern) PMID:11159515; (TS10, northern) PMID:11159515; 2 more
- Stat1: (TS23, RT-PCR); (TS23, western) PMID:12007403
- Intu: (TS17, western) PMID:20067783; (TS15, RNA in situ) PMID:20067783; 1 more
- Gm1968: (TS15, RNA in situ) PMID:19609448
- Eftud2: (TS15, RT-PCR) PMID:31276534; (TS19, western) PMID:31276534; 1 more
- Lmx1a: (TS19, northern) PMID:10693804
- Dcx: (TS17, RT-PCR) PMID:19538749; (TS23, northern) PMID:9747029; 4 more
- Taf3: (TS15, RT-PCR) PMID:27026076
- Sulf2: (TS19, knock-in reporter) PMID:17116694; (TS17, RNA in situ) PMID:17116694; 2 more
- Vwa8: (TS18, RT-PCR) PMID:29660410; (TS26, RT-PCR) PMID:29660410; 3 more
- Klf2: (TS17, RT-PCR) PMID:15882861; (TS19, RT-PCR) PMID:9859212; 4 more
- Nop10: (TS20, knock-in reporter) PMID:24194600
- Clip3: (TS24, RNA in situ) PMID:15226823
- Epcip: (TS15, RNA in situ) PMID:12466855; (TS15, RT-PCR) PMID:12466854
- Tsc2: (TS20, western) PMID:17245776
- Kdm5c: (TS18, RT-PCR) PMID:8872478; (TS21, RT-PCR) PMID:8872478
- Ndrg3: (TS23, northern) PMID:10581191; (TS17, northern) PMID:10581191; 6 more
- Mir126a: (TS15, RNA in situ) PMID:16369549; (TS17, RT-PCR) PMID:24562769; 1 more
- Inpp5b: (TS20, RT-PCR) PMID:9593760; (TS17, RT-PCR) PMID:9593760; 4 more
- Mageb1: (TS10, RT-PCR)
- Nelfb: (TS13, western) PMID:19340312
- Ssb: (TS18, northern) PMID:16449655; (TS10, northern) PMID:16449655; 2 more
- Kcnj2 (potassium inwardly-rectifying channel, subfamily J, member 2): (TS23, RT-PCR)
- Atp6v1g1: (TS07, northern) PMID:12527205; (TS07, northern) PMID:12133826; 29 more
- Col1a2 (collagen, type I, alpha 2): (TS24, immunohistochemistry) PMID:34893625; (TS18, RT-PCR) PMID:1297453; 4 more
- Fam3c: (TS11, RT-PCR) PMID:9811942; (TS24, RNA in situ) PMID:15226823
- Snupn: (TS13, RNA in situ) PMID:18973680; (TS11, RNA in situ) PMID:18973680
- Anxa7 (annexin A7): (TS23, northern) PMID:15819996; (TS19, northern) PMID:15819996; 2 more
- Mir103-2: (TS15, RNA in situ) PMID:20558326
- Ndufb11: (TS15, northern) PMID:16962385; (TS26, northern) PMID:16962385; 16 more
- Vrk2: (TS17, RT-PCR) PMID:12417526
- Dkk2: (TS20, RT-PCR) PMID:10495270; (TS13, RT-PCR) PMID:15880404
- Slc34a3: (TS11, RT-PCR) PMID:19233126; (TS09, RT-PCR) PMID:19233126
- Inpp5f: (TS19, RT-PCR) PMID:21424340
- Spi1: (TS15, RT-PCR) PMID:7624372; (TS19, RNA in situ) PMID:10381505; 4 more
- Zfp87: (TS24, RNA in situ) PMID:15226823
- Adamts16: (TS11, RT-PCR) PMID:20637190
- Comt: (TS16, RT-PCR) PMID:14614146; (TS11, RT-PCR) PMID:9811942; 1 more
- Slc2a13: (TS23, RNA in situ) PMID:21267068
- Zfp185: (TS19, RT-PCR) PMID:8828036; (TS20, northern) PMID:8828036; 18 more
- Atf5: (TS10, northern) PMID:12213205; (TS18, northern) PMID:12213205; 2 more
- Insl5: (TS24, RNA in situ) PMID:15226823
- Mmp11: (TS26, northern) PMID:7743938; (TS20, northern) PMID:7743938; 9 more
- Ube2q1 (ubiquitin-conjugating enzyme E2Q family member 1): (TS24, northern) PMID:23108111; (TS26, northern) PMID:23108111; 2 more
- Trip4: (TS25, RNA in situ) PMID:26924529
- Cpe: (TS22, RT-PCR) PMID:27709799; (TS21, RT-PCR) PMID:27709799; 13 more
- Rfx4: (TS17, northern) PMID:12925582; (TS22, northern) PMID:12925582; 2 more
- Rbm22: (TS20, knock-in reporter) PMID:24194600
- Kat5: (TS17, RT-PCR) PMID:30297694; (TS18, northern) PMID:12036595; 12 more
- Ece1: (TS11, RNA in situ) PMID:18973680; (TS13, RNA in situ) PMID:18973680
- Mtus2: (TS20, RNA in situ) PMID:19806667
- Hoxd12: (TS19, RT-PCR) PMID:28188179; (TS15, RNA in situ) PMID:12217321; 2 more
- Mbtd1: (TS19, immunohistochemistry) PMID:21252303; (TS22, immunohistochemistry) PMID:21252303
- Kcnj3: (TS23, RT-PCR)
- Marchf2: (TS16, RT-PCR) PMID:15112104; (TS09, RT-PCR) PMID:15112104
- Dlx3: (TS14, northern) PMID:7893603
- Lrp5: (TS20, northern) PMID:11029008; (TS25, northern) PMID:10049586; 5 more
- Snrk: (TS20, RT-PCR) PMID:25505152; (TS24, RNA in situ) PMID:15226823
- Csf2rb2: (TS13, RT-PCR) PMID:7596435
- Dcp1a: (TS19, western) PMID:33813271; (TS21, western) PMID:33813271; 4 more
- Plod1: (TS13, RNA in situ) PMID:16996725; (TS25, northern) PMID:16996725; 7 more
- S100a1 (S100 calcium binding protein A1): (TS21, RNA in situ) PMID:41155247
- Mir199a-2: (TS17, RNA in situ) PMID:16369549; (TS19, northern) PMID:18985749
- Dnajc9: (TS20, knock-in reporter) PMID:24194600
- Taf12: (TS15, western) PMID:19103755; (TS15, RT-PCR) PMID:27026076
- Alx4 (aristaless-like homeobox 4): (TS15, northern) PMID:9426253; (TS19, northern) PMID:9426253; 2 more
- Gnrhr: (TS20, RT-PCR) PMID:17948256
- Ly6g5c: (TS23, RT-PCR) PMID:12079290; (TS20, RT-PCR) PMID:12079290
- Ddit3: (TS19, western) PMID:16847323; (TS14, western) PMID:30655546
- Dnm1: (TS15, western) PMID:26884322
- Cfap20: (TS13, RNA in situ) PMID:8688464; (TS15, northern) PMID:8688464; 12 more
- Por: (TS15, RT-PCR) PMID:10633870; (TS11, RT-PCR) PMID:10633870; 1 more
- Glg1: (TS15, knock-in reporter) PMID:20023171; (TS11, knock-in reporter) PMID:20023171; 2 more
- Trmt10c: (TS19, RNA in situ) PMID:26238476
- Paqr9: (TS17, RT-PCR) PMID:18769639; (TS20, RT-PCR) PMID:18769639
- Triqk: (TS18, RT-PCR) PMID:18828657; (TS23, RT-PCR) PMID:18828657; 2 more
- Reln: (TS22, northern) PMID:7607678; (TS22, RT-PCR) PMID:7607678; 1 more
- Amz2: (TS11, RNA in situ) PMID:18973680; (TS13, RNA in situ) PMID:18973680
- Lef1: (TS15, RNA in situ) PMID:19303461; (TS17, RNA in situ) PMID:8223271; 5 more
- Epb42: (TS17, northern) PMID:9427728; (TS22, northern) PMID:9427728; 1 more
- Vcan: (TS22, RT-PCR) PMID:8530092; (TS26, RT-PCR) PMID:40096611; 4 more
- Neurog2: (TS17, northern) PMID:8948587; (TS14, RT-PCR) PMID:18308300; 5 more
- Sall1: (TS09, RNA in situ) PMID:14613977; (TS23, RNase protection) PMID:11231076; 10 more
- Atp23: (TS26, western) PMID:35682694; (TS26, RT-PCR) PMID:35682694
- Cecr2: (TS26, western) PMID:33354716
- Ilrun (inflammation and lipid regulator with UBA-like and NBR1-like domains): (TS11, RT-PCR) PMID:9811942
- Ptprb: (TS23, northern) PMID:10557082; (TS18, northern) PMID:10557082; 3 more
- Map2k2 (mitogen-activated protein kinase kinase 2): (TS17, RNA in situ) PMID:10209122; (TS22, northern) PMID:9149902; 8 more
- Nid1: (TS06, northern) PMID:12243745; (TS21, northern) PMID:12243745; 19 more
- Mir92-2: (TS16, RT-PCR) PMID:17597072
- Wipi1: (TS24, RNA in situ) PMID:15226823
- Cry1: (TS26, RT-PCR) PMID:20352049; (TS17, RT-PCR) PMID:20352049; 6 more
- Ptk2b (PTK2 protein tyrosine kinase 2 beta): (TS13, western) PMID:18206965
- Pmel (premelanosome protein): (TS19, RNA in situ) PMID:18397875
- Pkdcc: (TS09, knock-in reporter) PMID:19465597; (TS12, RT-PCR) PMID:21553379; 12 more
- Hspa8: (TS19, western) PMID:9431456; (TS19, western) PMID:12748967; 16 more
- Gskip: (TS22, western) PMID:26582204; (TS20, western) PMID:26582204; 3 more
- Mcm10: (TS22, RT-PCR) PMID:21693137; (TS20, RT-PCR) PMID:21693137; 4 more
- Epor: (TS10, immunohistochemistry); (TS19, RT-PCR) PMID:15008895; 11 more
- Col18a1: (TS20, RT-PCR) PMID:12466854; (TS17, western) PMID:15188432; 7 more
- Cryaa: (TS26, RT-PCR) PMID:12466854; (TS20, RT-PCR) PMID:12466854; 4 more
- Slc6a18: (TS23, RNA in situ) PMID:21267068
- Rnf180: (TS25, northern) PMID:18363970; (TS26, northern) PMID:18363970; 7 more
- Fst: (TS20, RNA in situ) PMID:7821227; (TS22, RNase protection) PMID:7600958; 13 more
- Pdx1: (TS13, RT-PCR) PMID:27349930; (TS13, RT-PCR) PMID:11834725; 10 more
- Ngef: (TS23, northern) PMID:10777665; (TS18, northern) PMID:10777665; 2 more
- Pik3r4: (TS24, RNA in situ) PMID:15226823
- Kdm6b: (TS26, RT-PCR) PMID:28188179; (TS22, RNA in situ) PMID:18554416; 6 more
- Eif2ak2: (TS19, RT-PCR) PMID:25456137; (TS23, RT-PCR) PMID:12161430; 3 more
- Srms: (TS23, RT-PCR)
- Ate1 (arginyltransferase 1): (TS19, northern) PMID:12098698; (TS24, northern) PMID:12098698; 13 more
- Vim: (TS13, RNA in situ) PMID:24142690; (TS15, RNA in situ) PMID:24142690; 7 more
- Ak2: (TS12, RT-PCR) PMID:24587121; (TS12, western) PMID:24587121; 1 more
- Cdc25c: (TS22, northern) PMID:7601309; (TS17, northern) PMID:7601309; 3 more
- Nckap1: (TS18, RT-PCR) PMID:19015308; (TS10, RT-PCR) PMID:19015308; 2 more
- Cacna1s: (TS20, knock-in reporter) PMID:24194600
- Rasgrp4: (TS10, RT-PCR) PMID:12817022; (TS23, RT-PCR) PMID:12817022; 4 more
- Atxn2 (ataxin 2): (TS23, northern) PMID:9668173; (TS21, RT-PCR) PMID:9668173; 16 more
- Dvl1: (TS22, RT-PCR) PMID:21041481; (TS22, RNA in situ) PMID:16487141; 3 more
- Sfrp5: (TS11, RNA in situ) PMID:12972006; (TS11, RT-PCR) PMID:15880404; 3 more
- Nr5a1: (TS11, RT-PCR) PMID:19147497
- Fbxl5: (TS23, RT-PCR) PMID:23135277; (TS18, RT-PCR) PMID:23135277; 1 more
- Brca2: (TS23, RT-PCR); (TS17, RNA in situ) PMID:10942534; 7 more
- Spag5 (sperm associated antigen 5): (TS22, RNA in situ) PMID:23351521; (TS23, RNA in situ) PMID:21267068
- Tbata: (TS17, RT-PCR) PMID:11196687; (TS23, RT-PCR) PMID:11196687; 6 more
- Ppp1cb: (TS17, RT-PCR) PMID:31323436; (TS20, RT-PCR) PMID:31323436; 4 more
- Epb41l3: (TS13, RNA in situ) PMID:22008794
- Sp7: (TS20, RT-PCR) PMID:17579353; (TS23, RT-PCR) PMID:17579353; 8 more
- Mmp7: (TS24, RT-PCR) PMID:7579699; (TS23, RT-PCR); 3 more
- Lsr: (TS10, RT-PCR) PMID:15265030; (TS23, RT-PCR) PMID:15265030; 6 more
- Khsrp: (TS13, RNA in situ) PMID:18973680; (TS11, RNA in situ) PMID:18973680
- Mir16-2: (TS15, RT-PCR) PMID:18587395; (TS17, RNA in situ) PMID:16369549
- H2-Q1: (TS22, RT-PCR) PMID:18416856; (TS19, RT-PCR) PMID:18416856; 2 more
- Ncoa7: (TS22, RNA in situ) PMID:26668325
- Sat1: (TS13, RT-PCR) PMID:18583422; (TS15, RT-PCR) PMID:18583422; 1 more
- Surf2: (TS11, RT-PCR) PMID:12566387
- Atp13a4: (TS25, RT-PCR) PMID:19731010; (TS18, RT-PCR) PMID:19731010; 2 more
- Acp2: (TS25, northern) PMID:1506664; (TS22, northern) PMID:1506664; 8 more
- Clk4: (TS14, RT-PCR) PMID:33230114; (TS12, RT-PCR) PMID:33230114
- Rbl2: (TS15, western) PMID:12627794; (TS21, RNA in situ) PMID:9150384; 16 more
- Fzd2: (TS07, RT-PCR) PMID:17576136; (TS11, RT-PCR) PMID:17576136; 5 more
- Slc12a1: (TS23, RNA in situ) PMID:21267068
- Sqle: (TS23, RT-PCR)
- Abcb7: (TS13, northern) PMID:9143506; (TS23, northern) PMID:9143506; 11 more
- Plxna3: (TS24, RT-PCR) PMID:11683995
- Tle6: (TS23, northern) PMID:11486032; (TS25, northern) PMID:11486032
- Ifrd1: (TS25, RNA in situ) PMID:9722946
- Ccdc126: (TS24, RNA in situ) PMID:15226823
- Htr2c: (TS21, RT-PCR) PMID:9165122; (TS23, RT-PCR); 1 more
- Abcc1: (TS22, RT-PCR) PMID:17540781; (TS12, RT-PCR) PMID:21305474
- Efemp1: (TS11, northern) PMID:12915309; (TS23, northern) PMID:12915309; 14 more
- Hras: (TS22, western) PMID:10085069; (TS20, RT-PCR) PMID:12589428
- Dnah11: (TS15, RT-PCR) PMID:27340223; (TS16, RT-PCR) PMID:27340223
- Mpg: (TS18, northern) PMID:8838797; (TS25, northern) PMID:8838797; 7 more
- Mag: (TS23, RT-PCR)
- Tlcd2: (TS24, RNA in situ) PMID:15226823
- Mrpl50: (TS13, RT-PCR) PMID:32987154; (TS11, RT-PCR) PMID:32987154; 1 more
- B4galnt1: (TS23, northern) PMID:7558008; (TS10, northern) PMID:7558008; 2 more
- Vldlr: (TS14, RT-PCR) PMID:22045912
- Snx1: (TS13, RT-PCR) PMID:16214895
- Lix1 (limb and CNS expressed 1): (TS15, RNA in situ) PMID:12638132
- Mir25: (TS09, RT-PCR) PMID:23390484; (TS15, RNA in situ) PMID:16369549; 2 more
- Slc25a35: (TS20, knock-in reporter) PMID:24194600
- Npas4: (TS25, RT-PCR) PMID:14701734; (TS15, RT-PCR) PMID:24887558
- Hapln1: (TS20, knock-in reporter) PMID:24194600; (TS13, RNA in situ) PMID:18973680; 1 more
- Ric8b: (TS20, RT-PCR) PMID:32392211; (TS17, RT-PCR) PMID:32392211; 6 more
- Mir1a-1: (TS17, RNA in situ) PMID:16369549; (TS15, RNA in situ) PMID:16369549
- Zbtb44: (TS13, RNA in situ) PMID:18973680; (TS11, RNA in situ) PMID:18973680
- Col19a1 (collagen, type XIX, alpha 1): (TS18, RT-PCR) PMID:9202028; (TS22, RT-PCR) PMID:9202028; 2 more
- Rprd2 (regulation of nuclear pre-mRNA domain containing 2): (TS06, knock-in reporter) PMID:26142281; (TS15, RNA in situ) PMID:42093611; 3 more
- Hspa1b: (TS19, western) PMID:12748967; (TS17, western) PMID:12748967; 2 more
- Atp5if1: (TS24, RNA in situ) PMID:23889209
- Esrp2 (epithelial splicing regulatory protein 2): (TS17, RT-PCR) PMID:23233200; (TS15, RT-PCR) PMID:23233200; 1 more
- Trim28: (TS09, RT-PCR) PMID:20075919
- Klk1 (kallikrein 1): (TS11, RT-PCR) PMID:10456837; (TS15, RT-PCR) PMID:10456837; 1 more
- Scx: (TS19, RNA in situ) PMID:19698141; (TS19, RNA in situ) PMID:10208749; 2 more
- Tsku: (TS13, RNA in situ) PMID:18973680; (TS11, RNA in situ) PMID:18973680
- Zkscan17: (TS18, northern) PMID:15169884; (TS25, northern) PMID:15169884; 2 more
- Flnc: (TS15, western) PMID:37492967
- Casp8: (TS10, northern) PMID:9837723; (TS15, northern) PMID:9654089; 8 more
- Mir135a-1: (TS15, RNA in situ) PMID:16369549; (TS17, RNA in situ) PMID:16369549
- Ttf1: (TS11, RNA in situ) PMID:18973680; (TS13, RNA in situ) PMID:18973680
- Grb2: (TS26, northern) PMID:7689150; (TS24, RNA in situ) PMID:7689150; 4 more
- Hmga1: (TS24, northern) PMID:11801530; (TS26, northern) PMID:11801530; 17 more
- Trpm2: (TS20, RNA in situ) PMID:8026071; (TS21, RNA in situ) PMID:8026071
- Slc30a3: (TS23, RNA in situ) PMID:21267068
- Chrm2: (TS12, RT-PCR) PMID:11448841
- Lypd6: (TS19, RNA in situ) PMID:26238476
- Stard5: (TS23, northern) PMID:11247670; (TS10, northern) PMID:11247670; 2 more
- Magea2: (TS10, RT-PCR)
- Cdk12: (TS11, RNA in situ) PMID:24999027; (TS13, RNA in situ) PMID:24999027; 2 more
- Pla2g2c: (TS23, RT-PCR)
- Maoa: (TS22, RT-PCR) PMID:21697081; (TS25, RT-PCR) PMID:21697081; 10 more
- Cst6: (TS24, RT-PCR) PMID:12393798; (TS25, RT-PCR) PMID:12393798; 1 more
- Cav2 (caveolin 2): (TS25, northern) PMID:9662443; (TS10, northern) PMID:9662443; 3 more
- Olig1: (TS15, RNA in situ) PMID:12466855
- Efcab14: (TS24, RNA in situ) PMID:15226823
- Kank3: (TS16, RT-PCR) PMID:15112104; (TS09, RT-PCR) PMID:15112104
- C5ar1: (TS17, RT-PCR) PMID:23420882; (TS15, RT-PCR) PMID:23420882; 2 more
- Mterf4: (TS23, northern) PMID:22214595; (TS26, northern) PMID:22214595; 1 more
- Rlf: (TS17, western) PMID:25857663
- Pip5k1b: (TS22, RT-PCR) PMID:17540781; (TS15, western) PMID:36715298
- Ier5: (TS19, RNA in situ) PMID:26238476
- Skil: (TS20, western) PMID:12435627; (TS24, RNA in situ) PMID:15226823; 3 more
- Vamp7: (TS18, northern) PMID:10564831; (TS23, northern) PMID:10564831; 2 more
- M6pr: (TS22, northern) PMID:1319896; (TS21, RNase protection) PMID:8001817; 9 more
- Spic: (TS10, RT-PCR) PMID:30026265
- Zwilch: (TS20, knock-in reporter) PMID:24194600
- Rcan1: (TS15, RNA in situ) PMID:12466855; (TS10, RT-PCR) PMID:11080588; 10 more
- Kbtbd7: (TS20, knock-in reporter) PMID:24194600
- Mns1: (TS23, RT-PCR)
- Tpsab1 (tryptase alpha/beta 1): (TS23, RT-PCR); (TS23, RT-PCR) PMID:14583634; 17 more
- Scel: (TS25, northern) PMID:11112355
- Rxra: (TS20, RNA in situ) PMID:8199055; (TS09, RT-PCR) PMID:10753524; 34 more
- Dnaja1: (TS20, knock-in reporter) PMID:24194600
- Nsdhl: (TS25, northern) PMID:10369263; (TS15, northern) PMID:10369263; 11 more
- Sidt2: (TS21, northern) PMID:15031101
- Spin1: (TS20, knock-in reporter) PMID:24194600
- Epm2aip1: (TS11, RNA in situ) PMID:18973680; (TS13, RNA in situ) PMID:18973680
- Dynlrb1: (TS20, knock-in reporter) PMID:32088381
- Dcn: (TS21, RNA in situ) PMID:7961765; (TS19, RNA in situ) PMID:26238476; 2 more
- P4ha3: (TS20, RT-PCR) PMID:41999892; (TS17, RT-PCR) PMID:41999892; 8 more
- Pdgfc (platelet-derived growth factor, C polypeptide): (TS17, RNA in situ) PMID:29345101; (TS15, RNA in situ) PMID:29345101
- Cdc34: (TS20, knock-in reporter) PMID:24194600
- Rbbp4: (TS21, western) PMID:12032080; (TS21, western) PMID:12376095; 15 more
- Atf1: (TS20, northern) PMID:1531847; (TS22, northern) PMID:1531847
- Ephb4: (TS22, northern) PMID:7478528; (TS17, northern) PMID:7478528; 8 more
- Ager: (TS23, RT-PCR); (TS24, immunohistochemistry) PMID:19679874
- Mettl16: (TS20, knock-in reporter) PMID:24194600
- Denr (density-regulated protein): (TS15, RT-PCR) PMID:20178780; (TS15, RNA in situ) PMID:20178780
- Fgl2: (TS11, immunohistochemistry) PMID:14742694; (TS20, immunohistochemistry) PMID:14742694; 5 more
- Adamts6: (TS11, RT-PCR) PMID:20637190
- Pik3ip1: (TS18, northern) PMID:17475214; (TS25, northern) PMID:17475214; 5 more
- Mnd1: (TS19, RNA in situ) PMID:26238476
- Fam3b: (TS15, RNA in situ) PMID:12466855; (TS26, RT-PCR) PMID:12466854
- Stk10: (TS20, northern) PMID:8956278; (TS17, northern) PMID:8956278; 2 more
- Tmem255a: (TS13, RNA in situ) PMID:22008794
- Ppp1r26: (TS20, knock-in reporter) PMID:24194600
- Fam220a (family with sequence similarity 220, member A): (TS13, western) PMID:23917203; (TS23, western) PMID:23917203; 8 more
- Mettl26: (TS23, RNA in situ) PMID:21267068
- Tnmd: (TS18, RT-PCR) PMID:11162640; (TS15, northern) PMID:11357195; 9 more
- H2-T24 (histocompatibility 2, T region locus 24): (TS19, RT-PCR) PMID:18416856; (TS22, RT-PCR) PMID:18416856; 2 more
- Hjurp: (TS06, knock-in reporter) PMID:26142281; (TS24, RNA in situ) PMID:15226823
- Ufsp1: (TS11, RNA in situ) PMID:18973680; (TS13, RNA in situ) PMID:18973680
- Fto: (TS13, RT-PCR) PMID:10501967; (TS21, RNA in situ) PMID:18256137; 5 more
- Adamtsl4: (TS11, RT-PCR) PMID:20637190
- Gpr180: (TS13, RNA in situ) PMID:18973680; (TS11, RNA in situ) PMID:18973680
- Ets1: (TS15, RT-PCR) PMID:25084151; (TS13, RT-PCR) PMID:25802403; 1 more
- Id3: (TS20, northern) PMID:2000388; (TS26, northern) PMID:2000388; 14 more
- Usp9x: (TS15, RNA in situ) PMID:9178254; (TS20, RNA in situ) PMID:9817915; 9 more
- Hoxb4: (TS13, RT-PCR) PMID:28188179; (TS15, RT-PCR) PMID:28188179; 11 more
- Uxt: (TS24, RNA in situ) PMID:15226823
- Prdx3: (TS23, RT-PCR)
- Hspb3: (TS20, knock-in reporter) PMID:24194600
- Angptl3: (TS25, northern) PMID:10644446; (TS23, northern) PMID:10644446
- Derl1: (TS11, western) PMID:22479592
- Rad17: (TS13, western) PMID:15297881; (TS13, RT-PCR) PMID:15297881
- Dkk3: (TS11, RT-PCR) PMID:15880404; (TS10, RT-PCR) PMID:15527894; 8 more
- Brpf1: (TS16, knock-in reporter) PMID:24646517; (TS13, knock-in reporter) PMID:24646517
- Arl6: (TS25, RT-PCR) PMID:20333246; (TS19, RNA in situ) PMID:26238476; 5 more
- Nap1l4: (TS23, northern) PMID:9618174; (TS11, RT-PCR) PMID:9811942; 2 more
- Fndc5: (TS23, northern) PMID:12112469; (TS23, northern) PMID:12384288; 4 more
- Tyw1 (tRNA-yW synthesizing protein 1 homolog (S. cerevisiae)): (TS20, knock-in reporter) PMID:24194600
- Aire: (TS09, RT-PCR) PMID:20404099; (TS15, RNA in situ) PMID:12466855
- Clvs2: (TS15, RNA in situ) PMID:31219639
- Cdkl4: (TS20, knock-in reporter) PMID:24194600
- Ccdc120 (coiled-coil domain containing 120): (TS20, knock-in reporter) PMID:24194600
- Igfbp3: (TS21, northern) PMID:7529732; (TS22, northern) PMID:7529732; 2 more
- Sstr4: (TS23, RT-PCR)
- Xrcc3: (TS20, knock-in reporter) PMID:24194600; (TS13, knock-in reporter) PMID:34601382; 1 more
- Cnih1: (TS21, RT-PCR) PMID:10022955; (TS09, RT-PCR) PMID:10022955
- Tmem132a: (TS15, RNA in situ) PMID:35950911; (TS15, RNA in situ) PMID:35690356; 6 more
- Selenon: (TS20, RT-PCR) PMID:19698141; (TS20, western) PMID:19698141; 12 more
- Sox5: (TS13, RT-PCR) PMID:9714725; (TS23, knock-in reporter) PMID:11702786; 2 more
- Neurod1: (TS16, northern) PMID:8660336; (TS16, northern) PMID:8816493; 12 more
- Wnt7b: (TS13, RT-PCR) PMID:15880404; (TS17, northern) PMID:2279700; 15 more
- Sall3: (TS19, RNA in situ) PMID:26238476; (TS12, RNA in situ) PMID:11231076; 2 more
- Taf13: (TS15, RT-PCR) PMID:27026076
- Prrx2: (TS15, RNA in situ) PMID:7577675; (TS17, RNA in situ) PMID:7577675; 2 more
- Foxj2: (TS11, RT-PCR) PMID:11025217; (TS20, RT-PCR) PMID:11025217
- Cts7: (TS13, northern) PMID:11829493; (TS15, northern) PMID:11829493
- Sema4b: (TS20, northern) PMID:7748561; (TS23, northern) PMID:7748561; 4 more
- Pemt: (TS19, RT-PCR) PMID:15798219; (TS19, RNA in situ) PMID:15798219
- St8sia2: (TS25, northern) PMID:9499389; (TS18, northern) PMID:9499389; 5 more
- Gtf2ird1: (TS19, RT-PCR) PMID:19111598; (TS13, immunohistochemistry) PMID:12971990; 3 more
- Igsf8: (TS15, RT-PCR) PMID:11401431; (TS13, RT-PCR) PMID:11401431; 3 more
- Upf3b: (TS17, RNA in situ) PMID:23821644
- Tapbp: (TS16, RT-PCR) PMID:15112104; (TS09, RT-PCR) PMID:15112104; 2 more
- Mapk9: (TS10, northern) PMID:10230788; (TS15, western) PMID:15731347; 8 more
- Tmem216: (TS15, RNA in situ) PMID:38261656; (TS21, western) PMID:38261656; 2 more
- C2cd4a: (TS11, RT-PCR) PMID:27349930; (TS17, RT-PCR) PMID:27349930; 2 more
- Dnmt3a: (TS17, RT-PCR) PMID:35858425; (TS17, northern) PMID:9662389; 22 more
- Oga: (TS17, knock-in reporter) PMID:22314054; (TS20, knock-in reporter) PMID:22314054
- Ahr: (TS24, immunohistochemistry) PMID:8589437
- Dctn2: (TS20, knock-in reporter) PMID:24194600
- Nkx2-2: (TS17, RT-PCR) PMID:12015293; (TS14, RNase protection) PMID:1346742; 3 more
- Rbm8a: (TS23, RNA in situ) PMID:21267068
- Tbx5: (TS20, northern) PMID:8853987; (TS11, RT-PCR) PMID:24677751; 6 more
- Rab3c: (TS20, knock-in reporter) PMID:24194600
- Ngfr: (TS15, RT-PCR) PMID:17222401; (TS26, western) PMID:1317267; 1 more
- Gpsm1: (TS13, RNA in situ) PMID:18973680; (TS11, RNA in situ) PMID:18973680
- Foxd2: (TS15, northern) PMID:9510020; (TS15, RNA in situ) PMID:8375339
- Tyrp1: (TS22, RNA in situ) PMID:1280558
- Arhgef9: (TS25, RT-PCR) PMID:11168555; (TS18, northern) PMID:11168555; 6 more
- Zfp664: (TS15, RT-PCR) PMID:20178780; (TS15, RNA in situ) PMID:20178780
- Myoc: (TS17, northern) PMID:10320784; (TS21, northern) PMID:10320784
- Ptpn4: (TS23, RT-PCR) PMID:19107198; (TS10, RT-PCR) PMID:19107198; 2 more
- Xpc: (TS12, RT-PCR) PMID:26334721
- Il17rd: (TS13, RNA in situ) PMID:22008794; (TS09, RNA in situ) PMID:11960706; 1 more
- Nppa: (TS13, RT-PCR) PMID:9876177; (TS13, RNase protection) PMID:2962900; 5 more
- Crb2: (TS13, immunohistochemistry) PMID:17507402; (TS11, immunohistochemistry) PMID:17507402
- Bcr: (TS22, RT-PCR) PMID:14614146; (TS16, RT-PCR) PMID:14614146
- Calb2: (TS23, RT-PCR); (TS22, RNA in situ) PMID:17953485
- Zfp949: (TS13, RT-PCR) PMID:27196371
- Oprl1: (TS23, RT-PCR)
- Mirlet7c-2: (TS26, northern) PMID:16247770; (TS15, northern) PMID:16247770; 7 more
- Jak3: (TS23, RT-PCR)
- C1qtnf5: (TS23, RT-PCR) PMID:17122142; (TS25, RT-PCR) PMID:17122142; 1 more
- Aebp2: (TS20, western) PMID:41168462; (TS24, western) PMID:41168462; 1 more
- Pcyt1b: (TS25, northern) PMID:12842190; (TS19, RT-PCR) PMID:15798219; 8 more
- Ndufc2: (TS21, RNA in situ) PMID:9425147; (TS21, northern) PMID:9425147
- Pxdn: (TS18, RT-PCR) PMID:18929642; (TS23, RT-PCR) PMID:18929642; 2 more
- Bcl11a (BCL11 transcription factor A): (TS18, RT-PCR) PMID:10744719; (TS18, northern) PMID:10757802; 8 more
- Coro1a: (TS25, northern) PMID:9778037; (TS23, northern) PMID:9778037
- Ppp2r5c: (TS20, RT-PCR) PMID:16309881; (TS10, northern) PMID:15095873; 6 more
- Mstn: (TS25, RT-PCR) PMID:15342483; (TS22, RT-PCR) PMID:31960486; 2 more
- Arhgef3: (TS19, RNA in situ) PMID:26238476
- Ubb: (TS25, RT-PCR) PMID:15265030; (TS18, RT-PCR) PMID:15265030; 2 more
- Ppt1: (TS14, RNA in situ) PMID:10611498
- Btg1: (TS24, RNA in situ) PMID:15226823
- Mtcl1 (microtubule crosslinking factor 1): (TS12, RNA in situ) PMID:14613977; (TS09, RNA in situ) PMID:14613977
- Mas1: (TS25, RNase protection) PMID:11798184; (TS20, RNase protection) PMID:7894489; 2 more
- Wt1: (TS20, RNA in situ) PMID:8117616; (TS11, RT-PCR) PMID:21858045; 2 more
- Spz1: (TS19, northern) PMID:11165476; (TS17, northern) PMID:11165476; 5 more
- Slc33a1: (TS25, northern) PMID:10570973; (TS10, northern) PMID:10570973; 2 more
- Tet2: (TS15, RT-PCR) PMID:26576615; (TS15, RT-PCR) PMID:28504700; 1 more
- Pde7a (phosphodiesterase 7A): (TS25, RT-PCR) PMID:11027622
- Slc16a2: (TS25, northern) PMID:9545634; (TS23, northern) PMID:9545634; 2 more
- Tpcn1: (TS20, knock-in reporter) PMID:24194600; (TS22, northern) PMID:19557428
- Tomm70a: (TS11, RT-PCR) PMID:9811942
- Zic2: (TS08, RNA in situ) PMID:15261827; (TS19, western) PMID:10677508; 10 more
- Klf1: (TS10, northern) PMID:7565748; (TS14, RNA in situ) PMID:11934854; 6 more
- Socs7: (TS20, RNA in situ) PMID:15494444; (TS23, RNA in situ) PMID:15494444
- Hip1 (huntingtin interacting protein 1): (TS25, northern) PMID:11604514; (TS10, northern) PMID:11604514; 2 more
- Furin (furin, paired basic amino acid cleaving enzyme): (TS16, RNA in situ) PMID:18664504; (TS11, RNA in situ) PMID:9811571; 4 more
- Slc17a3: (TS23, RNA in situ) PMID:21267068
- Lgr5: (TS15, RNA in situ) PMID:9920770
- Ash2l: (TS15, RNA in situ) PMID:20463296; (TS21, RNA in situ) PMID:18495928; 1 more
- Dpysl5: (TS25, northern) PMID:10956643; (TS21, northern) PMID:10956643; 2 more
- Pls3: (TS20, RT-PCR) PMID:37751738
- Pdgfra: (TS21, knock-in reporter) PMID:12748302; (TS21, RT-PCR) PMID:30654933; 22 more
- Rps29: (TS23, RT-PCR)
- Cnot1: (TS12, RNA in situ) PMID:22008794
- Itga2: (TS11, RT-PCR) PMID:8306881; (TS24, RNA in situ) PMID:7521231; 1 more
- C2cd4b: (TS11, RT-PCR) PMID:27349930; (TS15, RT-PCR) PMID:27349930; 2 more
- Scube2: (TS15, RT-PCR) PMID:18003640
- Rpl7a: (TS26, western) PMID:19273598; (TS19, western) PMID:19273598; 2 more
- Hey1: (TS15, RT-PCR) PMID:16061358; (TS20, northern) PMID:10860664
- Maml1: (TS15, RT-PCR) PMID:16061358
- Srgn: (TS20, RNA in situ) PMID:11369593; (TS21, immunohistochemistry) PMID:11369593
- Neil1 (nei endonuclease VIII-like 1 (E. coli)): (TS18, RT-PCR) PMID:19170771; (TS23, RT-PCR) PMID:19170771; 2 more
- Clpp: (TS11, RT-PCR) PMID:9811942
- Zfp830: (TS18, northern) PMID:15988037; (TS25, northern) PMID:15988037; 2 more
- Sema6d: (TS23, RT-PCR) PMID:14715272; (TS21, northern) PMID:14715272; 11 more
- Cracd: (TS21, RT-PCR) PMID:31234534; (TS15, RT-PCR) PMID:31234534; 1 more
- Irf7: (TS15, RT-PCR) PMID:39094818; (TS19, RT-PCR) PMID:25456137
- Cdc42ep4: (TS19, RNA in situ) PMID:26238476; (TS17, RNA in situ) PMID:26238476
- Tug1: (TS15, RNA in situ) PMID:32894169; (TS20, RNA in situ) PMID:32894169; 3 more
- Traf7 (TNF receptor-associated factor 7): (TS15, RNA in situ); (TS15, RNA in situ) PMID:42093611; 3 more
- Osbp: (TS24, RNA in situ) PMID:15226823; (TS20, RT-PCR) PMID:12215260; 1 more
- Kat14: (TS13, RNA in situ) PMID:19103755; (TS23, RNA in situ) PMID:21267068; 3 more
- Prkag3: (TS13, RNA in situ) PMID:22683324
- Dll1: (TS17, RT-PCR) PMID:7671806; (TS13, RNA in situ) PMID:38072061; 12 more
- Ugdh: (TS23, northern) PMID:9737970; (TS25, northern) PMID:9737970; 2 more
- Hoxc11: (TS22, RNA in situ) PMID:9510030; (TS14, RT-PCR) PMID:28188179; 8 more
- Tonsl: (TS24, RNA in situ) PMID:15226823
- Pus7l: (TS19, RNA in situ) PMID:26238476
- Mbd5: (TS08, knock-in reporter) PMID:25001218
- Lztr1: (TS10, RNA in situ) PMID:14613977; (TS09, RNA in situ) PMID:14613977
- Gpr65: (TS23, RT-PCR)
- Mtor: (TS15, western) PMID:17043309; (TS13, western) PMID:17043309
- Slc10a7: (TS22, RNA in situ) PMID:30082715; (TS24, RNA in situ) PMID:30082715; 2 more
- Mir365-2: (TS15, RNA in situ) PMID:16369549; (TS17, RNA in situ) PMID:16369549
- Tlk2 (tousled-like kinase 2 (Arabidopsis)): (TS25, northern) PMID:10455159; (TS18, northern) PMID:10455159; 2 more
- Gstt2: (TS23, RT-PCR)
- Ppp4c (protein phosphatase 4, catalytic subunit): (TS24, RNA in situ) PMID:15226823
- Magel2: (TS10, RT-PCR); (TS22, RNA in situ) PMID:27436578; 6 more
- Adam19: (TS12, RNA in situ) PMID:9622634; (TS20, RT-PCR) PMID:14975714
- Serpine1: (TS22, RT-PCR) PMID:11154109; (TS26, RT-PCR) PMID:40096611; 11 more
- Gpr139: (TS23, RT-PCR) PMID:16378626; (TS10, RT-PCR) PMID:16378626; 6 more
- Btg2: (TS22, northern); (TS20, knock-in reporter) PMID:24194600; 1 more
- Rrp1b: (TS20, RT-PCR) PMID:12466854; (TS15, RT-PCR) PMID:12466854; 2 more
- Nmb: (TS20, knock-in reporter) PMID:24194600
- Map3k7cl: (TS15, RNA in situ) PMID:12466855; (TS13, RT-PCR) PMID:12466854; 1 more
- Rbm47: (TS17, RT-PCR) PMID:24916387; (TS25, knock-in reporter) PMID:24916387; 1 more
- Hey2: (TS20, northern) PMID:10860664; (TS20, northern) PMID:10692439; 10 more
- Tunar (Tcl1 upstream neural differentiation associated RNA): (TS10, RT-PCR) PMID:24530304; (TS23, RT-PCR) PMID:24530304; 1 more
- Slc22a27: (TS25, RT-PCR) PMID:19417012; (TS18, RT-PCR) PMID:19417012; 2 more
- Zfp365: (TS25, RT-PCR) PMID:16617106; (TS23, RT-PCR) PMID:16617106; 2 more
- Gldn: (TS23, RT-PCR) PMID:12642876; (TS18, RT-PCR) PMID:12642876; 2 more
- Atp5po: (TS13, RT-PCR) PMID:12466854; (TS20, RT-PCR) PMID:12466854; 4 more
- D11Pas74: (TS17, RT-PCR) PMID:12383505; (TS22, RT-PCR) PMID:12383505
- Ndufv3 (NADH:ubiquinone oxidoreductase core subunit V3): (TS20, RT-PCR) PMID:12466854; (TS13, RT-PCR) PMID:12466854; 3 more
- Rab24: (TS13, RNA in situ) PMID:18973680; (TS20, knock-in reporter) PMID:24194600; 1 more
- Nasp (nuclear autoantigenic sperm protein (histone-binding)): (TS11, RNA in situ) PMID:10885754
- Lsm14a: (TS14, western) PMID:17189423
- Paip2b: (TS23, RNA in situ) PMID:21267068
- Mybl2: (TS19, northern) PMID:8649849; (TS12, RNA in situ) PMID:8649849; 7 more
- Lhx5 (LIM homeobox protein 5): (TS13, immunohistochemistry) PMID:16018995; (TS15, RNA in situ) PMID:9022063
- Prss36: (TS14, RT-PCR) PMID:20152175
- Rhou: (TS13, RT-PCR) PMID:21903671
- Nes: (TS22, northern) PMID:8692820; (TS11, RT-PCR) PMID:36318802; 8 more
- Smim40: (TS16, RT-PCR) PMID:15112104; (TS09, RT-PCR) PMID:15112104
- Tex9: (TS22, RT-PCR) PMID:9388464; (TS11, RNA in situ) PMID:18973680; 3 more
- Prdm12: (TS19, RT-PCR) PMID:26005867; (TS19, RT-PCR) PMID:19050759; 2 more
- AF357428: (TS24, northern) PMID:12937418
- Serpine2: (TS11, RNA in situ) PMID:8306878; (TS11, northern) PMID:8306878
